Organism: Homo sapiens
Source: miEAA, GO Annotations indirect mature

microRNAs (1008):
hsa-let-7a-2-3p, hsa-let-7a-5p, hsa-let-7b-5p, hsa-let-7c-3p, hsa-let-7e-5p, hsa-let-7g-3p, hsa-miR-1-3p, hsa-miR-100-5p, hsa-miR-101-3p, hsa-miR-103a-2-5p, hsa-miR-103a-3p, hsa-miR-105-5p, hsa-miR-106a-5p, hsa-miR-106b-3p, hsa-miR-106b-5p, hsa-miR-107, hsa-miR-10a-5p, hsa-miR-10b-5p, hsa-miR-1193, hsa-miR-1202, hsa-miR-1207-5p, hsa-miR-122-5p, hsa-miR-1224-3p, hsa-miR-1224-5p, hsa-miR-1226-3p,
hsa-miR-1226-5p, hsa-miR-1228-3p, hsa-miR-122b-3p, hsa-miR-1236-3p, hsa-miR-1238-3p, hsa-miR-124-3p, hsa-miR-1243, hsa-miR-1244, hsa-miR-1249-5p, hsa-miR-1251-5p, hsa-miR-1252-3p, hsa-miR-1252-5p, hsa-miR-1253, hsa-miR-1255a, hsa-miR-1255b-5p, hsa-miR-1256, hsa-miR-125a-3p, hsa-miR-125a-5p, hsa-miR-125b-5p, hsa-miR-126-3p, hsa-miR-1260a, hsa-miR-1260b, hsa-miR-1261, hsa-miR-1262, hsa-miR-1264,
hsa-miR-1267, hsa-miR-127-3p, hsa-miR-1273h-3p, hsa-miR-1273h-5p, hsa-miR-1275, hsa-miR-1276, hsa-miR-1279, hsa-miR-128-1-5p, hsa-miR-128-2-5p, hsa-miR-128-3p, hsa-miR-1283, hsa-miR-1287-3p, hsa-miR-129-1-3p, hsa-miR-129-2-3p, hsa-miR-129-5p, hsa-miR-1292-5p, hsa-miR-1295b-3p, hsa-miR-1295b-5p, hsa-miR-1296-3p, hsa-miR-1296-5p, hsa-miR-1302, hsa-miR-1303, hsa-miR-130a-3p, hsa-miR-130a-5p, hsa-miR-130b-3p,
hsa-miR-130b-5p, hsa-miR-132-3p, hsa-miR-1321, hsa-miR-1324, hsa-miR-133a-3p, hsa-miR-133b, hsa-miR-1343-5p, hsa-miR-135b-3p, hsa-miR-138-2-3p, hsa-miR-138-5p, hsa-miR-139-3p, hsa-miR-140-5p, hsa-miR-141-3p, hsa-miR-141-5p, hsa-miR-142-3p, hsa-miR-142-5p, hsa-miR-143-3p, hsa-miR-143-5p, hsa-miR-144-3p, hsa-miR-145-5p, hsa-miR-1468-3p, hsa-miR-146a-5p, hsa-miR-146b-5p, hsa-miR-1470, hsa-miR-147a,
hsa-miR-148a-3p, hsa-miR-149-3p, hsa-miR-149-5p, hsa-miR-150-3p, hsa-miR-150-5p, hsa-miR-151a-5p, hsa-miR-155-3p, hsa-miR-155-5p, hsa-miR-15a-3p, hsa-miR-15a-5p, hsa-miR-15b-5p, hsa-miR-16-5p, hsa-miR-17-5p, hsa-miR-181a-5p, hsa-miR-181b-5p, hsa-miR-181c-5p, hsa-miR-181d-5p, hsa-miR-182-5p, hsa-miR-1827, hsa-miR-183-3p, hsa-miR-183-5p, hsa-miR-184, hsa-miR-185-3p, hsa-miR-185-5p, hsa-miR-186-5p,
hsa-miR-188-5p, hsa-miR-18a-3p, hsa-miR-18a-5p, hsa-miR-1909-3p, hsa-miR-190a-3p, hsa-miR-191-5p, hsa-miR-1910-3p, hsa-miR-1910-5p, hsa-miR-1911-3p, hsa-miR-1912-3p, hsa-miR-1914-3p, hsa-miR-192-3p, hsa-miR-192-5p, hsa-miR-193b-3p, hsa-miR-194-3p, hsa-miR-194-5p, hsa-miR-195-5p, hsa-miR-196a-5p, hsa-miR-196b-3p, hsa-miR-196b-5p, hsa-miR-197-3p, hsa-miR-1976, hsa-miR-199a-3p, hsa-miR-199a-5p, hsa-miR-19a-3p,
hsa-miR-19a-5p, hsa-miR-19b-3p, hsa-miR-200a-3p, hsa-miR-203a-3p, hsa-miR-203a-5p, hsa-miR-204-5p, hsa-miR-205-3p, hsa-miR-205-5p, hsa-miR-2054, hsa-miR-206, hsa-miR-208a-5p, hsa-miR-208b-5p, hsa-miR-20a-5p, hsa-miR-20b-5p, hsa-miR-21-3p, hsa-miR-21-5p, hsa-miR-210-3p, hsa-miR-211-3p, hsa-miR-211-5p, hsa-miR-2110, hsa-miR-2115-5p, hsa-miR-212-3p, hsa-miR-212-5p, hsa-miR-214-5p, hsa-miR-216a-3p,
hsa-miR-216a-5p, hsa-miR-216b-5p, hsa-miR-217-5p, hsa-miR-218-5p, hsa-miR-219a-1-3p, hsa-miR-22-3p, hsa-miR-221-3p, hsa-miR-222-3p, hsa-miR-223-3p, hsa-miR-223-5p, hsa-miR-2276-3p, hsa-miR-2276-5p, hsa-miR-2278, hsa-miR-2392, hsa-miR-23a-3p, hsa-miR-23b-3p, hsa-miR-23c, hsa-miR-24-2-5p, hsa-miR-24-3p, hsa-miR-2467-3p, hsa-miR-25-3p, hsa-miR-2681-5p, hsa-miR-26a-5p, hsa-miR-26b-5p, hsa-miR-27a-3p,
hsa-miR-27a-5p, hsa-miR-27b-3p, hsa-miR-27b-5p, hsa-miR-28-3p, hsa-miR-28-5p, hsa-miR-296-3p, hsa-miR-296-5p, hsa-miR-299-5p, hsa-miR-29a-3p, hsa-miR-29a-5p, hsa-miR-29b-2-5p, hsa-miR-29b-3p, hsa-miR-301a-3p, hsa-miR-301b-3p, hsa-miR-302a-3p, hsa-miR-302b-3p, hsa-miR-302c-3p, hsa-miR-302d-3p, hsa-miR-3064-3p, hsa-miR-3065-5p, hsa-miR-30a-5p, hsa-miR-30b-3p, hsa-miR-30b-5p, hsa-miR-30c-1-3p, hsa-miR-30c-2-3p,
hsa-miR-30c-5p, hsa-miR-30d-5p, hsa-miR-30e-3p, hsa-miR-30e-5p, hsa-miR-31-5p, hsa-miR-3120-5p, hsa-miR-3121-5p, hsa-miR-3122, hsa-miR-3124-3p, hsa-miR-3127-3p, hsa-miR-3130-5p, hsa-miR-3133, hsa-miR-3134, hsa-miR-3135b, hsa-miR-3140-3p, hsa-miR-3144-5p, hsa-miR-3150a-3p, hsa-miR-3150b-3p, hsa-miR-3153, hsa-miR-3154, hsa-miR-3158-5p, hsa-miR-3160-3p, hsa-miR-3163, hsa-miR-3166, hsa-miR-3173-3p,
hsa-miR-3174, hsa-miR-3175, hsa-miR-3177-5p, hsa-miR-3178, hsa-miR-3179, hsa-miR-3180-5p, hsa-miR-3184-5p, hsa-miR-3185, hsa-miR-3187-3p, hsa-miR-3189-3p, hsa-miR-3189-5p, hsa-miR-3190-5p, hsa-miR-3191-5p, hsa-miR-32-3p, hsa-miR-32-5p, hsa-miR-3201, hsa-miR-3202, hsa-miR-320a-3p, hsa-miR-320b, hsa-miR-324-3p, hsa-miR-324-5p, hsa-miR-326, hsa-miR-328-3p, hsa-miR-328-5p, hsa-miR-329-3p,
hsa-miR-330-5p, hsa-miR-331-3p, hsa-miR-335-3p, hsa-miR-335-5p, hsa-miR-338-3p, hsa-miR-338-5p, hsa-miR-339-5p, hsa-miR-33a-3p, hsa-miR-340-3p, hsa-miR-340-5p, hsa-miR-342-3p, hsa-miR-34a-5p, hsa-miR-34b-3p, hsa-miR-34b-5p, hsa-miR-34c-3p, hsa-miR-34c-5p, hsa-miR-3529-3p, hsa-miR-3609, hsa-miR-361-3p, hsa-miR-361-5p, hsa-miR-3612, hsa-miR-3613-3p, hsa-miR-3614-3p, hsa-miR-3614-5p, hsa-miR-3616-3p,
hsa-miR-3616-5p, hsa-miR-3618, hsa-miR-3619-3p, hsa-miR-362-3p, hsa-miR-362-5p, hsa-miR-3622b-5p, hsa-miR-363-3p, hsa-miR-3650, hsa-miR-3652, hsa-miR-3658, hsa-miR-3659, hsa-miR-365a-3p, hsa-miR-365b-3p, hsa-miR-3660, hsa-miR-3662, hsa-miR-3664-3p, hsa-miR-3664-5p, hsa-miR-3666, hsa-miR-367-3p, hsa-miR-3672, hsa-miR-3674, hsa-miR-3679-3p, hsa-miR-3681-3p, hsa-miR-3686, hsa-miR-3688-3p,
hsa-miR-3689a-3p, hsa-miR-3689b-3p, hsa-miR-3689c, hsa-miR-3689d, hsa-miR-369-3p, hsa-miR-3691-5p, hsa-miR-3714, hsa-miR-371a-5p, hsa-miR-371b-5p, hsa-miR-372-5p, hsa-miR-373-3p, hsa-miR-373-5p, hsa-miR-374a-5p, hsa-miR-374b-3p, hsa-miR-374b-5p, hsa-miR-375-3p, hsa-miR-376a-3p, hsa-miR-376b-5p, hsa-miR-376c-5p, hsa-miR-377-5p, hsa-miR-378a-3p, hsa-miR-378a-5p, hsa-miR-378b, hsa-miR-378c, hsa-miR-378d,
hsa-miR-378e, hsa-miR-378f, hsa-miR-378h, hsa-miR-378i, hsa-miR-381-5p, hsa-miR-382-3p, hsa-miR-382-5p, hsa-miR-383-3p, hsa-miR-3910, hsa-miR-3911, hsa-miR-3913-3p, hsa-miR-3913-5p, hsa-miR-3925-5p, hsa-miR-3926, hsa-miR-3929, hsa-miR-3934-5p, hsa-miR-3941, hsa-miR-3972, hsa-miR-3973, hsa-miR-3975, hsa-miR-3976, hsa-miR-3978, hsa-miR-409-3p, hsa-miR-411-5p, hsa-miR-412-3p,
hsa-miR-421, hsa-miR-422a, hsa-miR-423-3p, hsa-miR-423-5p, hsa-miR-424-5p, hsa-miR-425-3p, hsa-miR-4252, hsa-miR-4253, hsa-miR-4254, hsa-miR-4255, hsa-miR-4256, hsa-miR-4257, hsa-miR-4260, hsa-miR-4262, hsa-miR-4270, hsa-miR-4271, hsa-miR-4276, hsa-miR-4277, hsa-miR-4278, hsa-miR-4279, hsa-miR-4281, hsa-miR-4282, hsa-miR-4287, hsa-miR-4295, hsa-miR-4298,
hsa-miR-4307, hsa-miR-4308, hsa-miR-4315, hsa-miR-4317, hsa-miR-432-3p, hsa-miR-432-5p, hsa-miR-4325, hsa-miR-4328, hsa-miR-433-5p, hsa-miR-4421, hsa-miR-4424, hsa-miR-4428, hsa-miR-4430, hsa-miR-4433a-3p, hsa-miR-4434, hsa-miR-4435, hsa-miR-4436b-3p, hsa-miR-4438, hsa-miR-4441, hsa-miR-4442, hsa-miR-4446-5p, hsa-miR-4447, hsa-miR-4450, hsa-miR-4452, hsa-miR-4463,
hsa-miR-4468, hsa-miR-4469, hsa-miR-4470, hsa-miR-4472, hsa-miR-4475, hsa-miR-4476, hsa-miR-4477a, hsa-miR-4478, hsa-miR-4481, hsa-miR-4482-3p, hsa-miR-4482-5p, hsa-miR-4486, hsa-miR-4492, hsa-miR-4495, hsa-miR-4496, hsa-miR-4498, hsa-miR-449a, hsa-miR-449b-5p, hsa-miR-4505, hsa-miR-4508, hsa-miR-450a-1-3p, hsa-miR-450a-2-3p, hsa-miR-4510, hsa-miR-4514, hsa-miR-4516,
hsa-miR-4517, hsa-miR-451a, hsa-miR-451b, hsa-miR-4522, hsa-miR-4524a-5p, hsa-miR-4524b-3p, hsa-miR-4524b-5p, hsa-miR-4525, hsa-miR-4526, hsa-miR-4529-5p, hsa-miR-4531, hsa-miR-4533, hsa-miR-4534, hsa-miR-4536-5p, hsa-miR-454-3p, hsa-miR-4540, hsa-miR-455-3p, hsa-miR-4632-5p, hsa-miR-4635, hsa-miR-4638-3p, hsa-miR-4639-3p, hsa-miR-4640-3p, hsa-miR-4645-3p, hsa-miR-4645-5p, hsa-miR-4649-3p,
hsa-miR-4653-3p, hsa-miR-4656, hsa-miR-4659a-3p, hsa-miR-4659a-5p, hsa-miR-4659b-3p, hsa-miR-4659b-5p, hsa-miR-4665-5p, hsa-miR-4667-3p, hsa-miR-4668-5p, hsa-miR-4670-3p, hsa-miR-4673, hsa-miR-4682, hsa-miR-4683, hsa-miR-4684-5p, hsa-miR-4687-5p, hsa-miR-4688, hsa-miR-4689, hsa-miR-4691-5p, hsa-miR-4692, hsa-miR-4693-3p, hsa-miR-4694-3p, hsa-miR-4695-5p, hsa-miR-4696, hsa-miR-4698, hsa-miR-4699-3p,
hsa-miR-4701-3p, hsa-miR-4701-5p, hsa-miR-4706, hsa-miR-4707-5p, hsa-miR-4708-3p, hsa-miR-4709-3p, hsa-miR-4709-5p, hsa-miR-4710, hsa-miR-4711-3p, hsa-miR-4712-3p, hsa-miR-4715-3p, hsa-miR-4715-5p, hsa-miR-4716-3p, hsa-miR-4717-5p, hsa-miR-4719, hsa-miR-4720-5p, hsa-miR-4721, hsa-miR-4722-3p, hsa-miR-4722-5p, hsa-miR-4723-5p, hsa-miR-4725-3p, hsa-miR-4727-5p, hsa-miR-4728-5p, hsa-miR-4729, hsa-miR-4731-3p,
hsa-miR-4734, hsa-miR-4737, hsa-miR-4739, hsa-miR-4742-3p, hsa-miR-4743-5p, hsa-miR-4745-5p, hsa-miR-4747-5p, hsa-miR-4749-5p, hsa-miR-4751, hsa-miR-4752, hsa-miR-4755-5p, hsa-miR-4756-5p, hsa-miR-4757-3p, hsa-miR-4761-3p, hsa-miR-4762-3p, hsa-miR-4763-3p, hsa-miR-4767, hsa-miR-4768-3p, hsa-miR-4769-3p, hsa-miR-4771, hsa-miR-4775, hsa-miR-4776-3p, hsa-miR-4776-5p, hsa-miR-4777-5p, hsa-miR-4779,
hsa-miR-4780, hsa-miR-4781-3p, hsa-miR-4784, hsa-miR-4786-5p, hsa-miR-4790-5p, hsa-miR-4791, hsa-miR-4793-3p, hsa-miR-4795-5p, hsa-miR-4796-3p, hsa-miR-4797-5p, hsa-miR-4799-3p, hsa-miR-4801, hsa-miR-4802-3p, hsa-miR-484, hsa-miR-485-5p, hsa-miR-486-3p, hsa-miR-486-5p, hsa-miR-489-3p, hsa-miR-491-5p, hsa-miR-493-5p, hsa-miR-494-3p, hsa-miR-495-3p, hsa-miR-495-5p, hsa-miR-496, hsa-miR-497-5p,
hsa-miR-499b-3p, hsa-miR-5001-5p, hsa-miR-5002-5p, hsa-miR-5004-3p, hsa-miR-5004-5p, hsa-miR-5006-3p, hsa-miR-5006-5p, hsa-miR-500b-5p, hsa-miR-501-5p, hsa-miR-5010-5p, hsa-miR-502-5p, hsa-miR-503-5p, hsa-miR-504-3p, hsa-miR-504-5p, hsa-miR-505-3p, hsa-miR-506-3p, hsa-miR-507, hsa-miR-5087, hsa-miR-509-5p, hsa-miR-5093, hsa-miR-5094, hsa-miR-510-5p, hsa-miR-511-5p, hsa-miR-512-5p, hsa-miR-513a-5p,
hsa-miR-513b-5p, hsa-miR-518c-5p, hsa-miR-518d-5p, hsa-miR-518e-5p, hsa-miR-518f-5p, hsa-miR-5190, hsa-miR-5193, hsa-miR-5194, hsa-miR-5195-3p, hsa-miR-5196-5p, hsa-miR-519a-3p, hsa-miR-519a-5p, hsa-miR-519b-3p, hsa-miR-519b-5p, hsa-miR-519c-3p, hsa-miR-519c-5p, hsa-miR-519d-3p, hsa-miR-520a-5p, hsa-miR-520c-5p, hsa-miR-520d-5p, hsa-miR-520g-3p, hsa-miR-520g-5p, hsa-miR-520h, hsa-miR-521, hsa-miR-522-5p,
hsa-miR-523-5p, hsa-miR-524-5p, hsa-miR-525-3p, hsa-miR-525-5p, hsa-miR-526a-5p, hsa-miR-526b-3p, hsa-miR-526b-5p, hsa-miR-539-5p, hsa-miR-541-5p, hsa-miR-542-3p, hsa-miR-542-5p, hsa-miR-544a, hsa-miR-545-3p, hsa-miR-548a-3p, hsa-miR-548ac, hsa-miR-548ae-3p, hsa-miR-548ah-3p, hsa-miR-548ah-5p, hsa-miR-548aj-3p, hsa-miR-548aj-5p, hsa-miR-548am-3p, hsa-miR-548aq-3p, hsa-miR-548ar-3p, hsa-miR-548au-3p, hsa-miR-548aw,
hsa-miR-548az-3p, hsa-miR-548az-5p, hsa-miR-548bb-3p, hsa-miR-548c-3p, hsa-miR-548d-3p, hsa-miR-548e-3p, hsa-miR-548e-5p, hsa-miR-548f-3p, hsa-miR-548f-5p, hsa-miR-548g-5p, hsa-miR-548h-3p, hsa-miR-548j-3p, hsa-miR-548m, hsa-miR-548n, hsa-miR-548p, hsa-miR-548s, hsa-miR-548t-5p, hsa-miR-548u, hsa-miR-548x-3p, hsa-miR-548x-5p, hsa-miR-548z, hsa-miR-555, hsa-miR-556-5p, hsa-miR-557, hsa-miR-5571-5p,
hsa-miR-5572, hsa-miR-5580-3p, hsa-miR-5582-3p, hsa-miR-5584-5p, hsa-miR-5586-3p, hsa-miR-5588-3p, hsa-miR-5588-5p, hsa-miR-5589-3p, hsa-miR-5590-3p, hsa-miR-5590-5p, hsa-miR-5591-3p, hsa-miR-561-3p, hsa-miR-564, hsa-miR-567, hsa-miR-568, hsa-miR-5680, hsa-miR-5681a, hsa-miR-5683, hsa-miR-5684, hsa-miR-5688, hsa-miR-5689, hsa-miR-5690, hsa-miR-5692a, hsa-miR-5693, hsa-miR-5696,
hsa-miR-5697, hsa-miR-5698, hsa-miR-5699-3p, hsa-miR-570-3p, hsa-miR-5700, hsa-miR-5702, hsa-miR-5703, hsa-miR-5704, hsa-miR-571, hsa-miR-573, hsa-miR-574-5p, hsa-miR-576-3p, hsa-miR-577, hsa-miR-5787, hsa-miR-579-3p, hsa-miR-580-5p, hsa-miR-582-3p, hsa-miR-582-5p, hsa-miR-584-3p, hsa-miR-586, hsa-miR-588, hsa-miR-589-5p, hsa-miR-590-3p, hsa-miR-590-5p, hsa-miR-592,
hsa-miR-595, hsa-miR-596, hsa-miR-602, hsa-miR-603, hsa-miR-604, hsa-miR-605-3p, hsa-miR-605-5p, hsa-miR-6072, hsa-miR-6073, hsa-miR-6077, hsa-miR-6078, hsa-miR-6079, hsa-miR-6082, hsa-miR-6083, hsa-miR-6085, hsa-miR-6086, hsa-miR-6089, hsa-miR-6126, hsa-miR-6127, hsa-miR-6129, hsa-miR-6130, hsa-miR-6133, hsa-miR-615-3p, hsa-miR-616-5p, hsa-miR-6165,
hsa-miR-618, hsa-miR-623, hsa-miR-625-3p, hsa-miR-625-5p, hsa-miR-627-3p, hsa-miR-627-5p, hsa-miR-635, hsa-miR-637, hsa-miR-642a-3p, hsa-miR-642a-5p, hsa-miR-642b-3p, hsa-miR-644a, hsa-miR-645, hsa-miR-646, hsa-miR-647, hsa-miR-648, hsa-miR-6499-3p, hsa-miR-650, hsa-miR-6500-3p, hsa-miR-6503-3p, hsa-miR-6504-3p, hsa-miR-6507-3p, hsa-miR-6507-5p, hsa-miR-6508-5p, hsa-miR-651-3p,
hsa-miR-6510-3p, hsa-miR-6511a-5p, hsa-miR-6512-3p, hsa-miR-6513-3p, hsa-miR-6513-5p, hsa-miR-6514-3p, hsa-miR-6514-5p, hsa-miR-6515-3p, hsa-miR-6516-5p, hsa-miR-652-3p, hsa-miR-654-3p, hsa-miR-656-3p, hsa-miR-659-3p, hsa-miR-660-3p, hsa-miR-663b, hsa-miR-664a-3p, hsa-miR-664b-3p, hsa-miR-665, hsa-miR-670-3p, hsa-miR-671-5p, hsa-miR-6715a-3p, hsa-miR-6719-3p, hsa-miR-6720-5p, hsa-miR-6721-5p, hsa-miR-6722-3p,
hsa-miR-6727-3p, hsa-miR-6729-3p, hsa-miR-6730-3p, hsa-miR-6731-5p, hsa-miR-6732-3p, hsa-miR-6733-5p, hsa-miR-6734-5p, hsa-miR-6735-3p, hsa-miR-6735-5p, hsa-miR-6736-3p, hsa-miR-6736-5p, hsa-miR-6738-5p, hsa-miR-6739-5p, hsa-miR-6740-5p, hsa-miR-6742-3p, hsa-miR-6743-5p, hsa-miR-6744-5p, hsa-miR-6746-5p, hsa-miR-6747-3p, hsa-miR-6748-3p, hsa-miR-6749-3p, hsa-miR-675-3p, hsa-miR-6750-3p, hsa-miR-6750-5p, hsa-miR-6751-5p,
hsa-miR-6753-5p, hsa-miR-6754-3p, hsa-miR-6754-5p, hsa-miR-6756-3p, hsa-miR-6756-5p, hsa-miR-6757-3p, hsa-miR-6758-3p, hsa-miR-6758-5p, hsa-miR-6762-5p, hsa-miR-6763-5p, hsa-miR-6764-3p, hsa-miR-6766-5p, hsa-miR-6770-5p, hsa-miR-6771-3p, hsa-miR-6771-5p, hsa-miR-6774-5p, hsa-miR-6776-5p, hsa-miR-6779-3p, hsa-miR-6779-5p, hsa-miR-6780a-5p, hsa-miR-6780b-3p, hsa-miR-6780b-5p, hsa-miR-6781-5p, hsa-miR-6782-5p, hsa-miR-6783-5p,
hsa-miR-6784-5p, hsa-miR-6785-5p, hsa-miR-6788-3p, hsa-miR-6788-5p, hsa-miR-6789-5p, hsa-miR-6792-3p, hsa-miR-6792-5p, hsa-miR-6794-3p, hsa-miR-6794-5p, hsa-miR-6795-3p, hsa-miR-6795-5p, hsa-miR-6797-5p, hsa-miR-6799-5p, hsa-miR-6800-5p, hsa-miR-6802-5p, hsa-miR-6803-5p, hsa-miR-6804-5p, hsa-miR-6806-5p, hsa-miR-6807-5p, hsa-miR-6808-5p, hsa-miR-6810-5p, hsa-miR-6811-3p, hsa-miR-6813-5p, hsa-miR-6815-3p, hsa-miR-6815-5p,
hsa-miR-6817-3p, hsa-miR-6817-5p, hsa-miR-6818-5p, hsa-miR-6822-5p, hsa-miR-6824-3p, hsa-miR-6824-5p, hsa-miR-6825-5p, hsa-miR-6826-3p, hsa-miR-6827-3p, hsa-miR-6828-5p, hsa-miR-6829-5p, hsa-miR-6830-3p, hsa-miR-6832-3p, hsa-miR-6834-5p, hsa-miR-6837-3p, hsa-miR-6838-5p, hsa-miR-6840-3p, hsa-miR-6840-5p, hsa-miR-6842-3p, hsa-miR-6844, hsa-miR-6845-3p, hsa-miR-6845-5p, hsa-miR-6847-3p, hsa-miR-6849-3p, hsa-miR-6851-3p,
hsa-miR-6851-5p, hsa-miR-6853-5p, hsa-miR-6856-5p, hsa-miR-6857-5p, hsa-miR-6858-5p, hsa-miR-6859-3p, hsa-miR-6861-5p, hsa-miR-6862-5p, hsa-miR-6864-3p, hsa-miR-6865-5p, hsa-miR-6866-3p, hsa-miR-6867-5p, hsa-miR-6870-3p, hsa-miR-6870-5p, hsa-miR-6873-3p, hsa-miR-6873-5p, hsa-miR-6875-3p, hsa-miR-6876-5p, hsa-miR-6877-5p, hsa-miR-6878-5p, hsa-miR-6879-5p, hsa-miR-6880-5p, hsa-miR-6881-3p, hsa-miR-6882-5p, hsa-miR-6883-3p,
hsa-miR-6883-5p, hsa-miR-6884-3p, hsa-miR-6884-5p, hsa-miR-6885-3p, hsa-miR-6885-5p, hsa-miR-6886-3p, hsa-miR-6887-3p, hsa-miR-6887-5p, hsa-miR-6888-3p, hsa-miR-6888-5p, hsa-miR-6891-3p, hsa-miR-6891-5p, hsa-miR-6892-3p, hsa-miR-6893-5p, hsa-miR-7-1-3p, hsa-miR-7-2-3p, hsa-miR-7-5p, hsa-miR-708-3p, hsa-miR-708-5p, hsa-miR-7106-5p, hsa-miR-7108-5p, hsa-miR-7109-5p, hsa-miR-7110-3p, hsa-miR-7111-5p, hsa-miR-7153-5p,
hsa-miR-7159-3p, hsa-miR-7159-5p, hsa-miR-7160-3p, hsa-miR-7160-5p, hsa-miR-7161-3p, hsa-miR-7161-5p, hsa-miR-744-3p, hsa-miR-744-5p, hsa-miR-7515, hsa-miR-759, hsa-miR-762, hsa-miR-764, hsa-miR-765, hsa-miR-766-3p, hsa-miR-766-5p, hsa-miR-769-5p, hsa-miR-7703, hsa-miR-7843-5p, hsa-miR-7845-5p, hsa-miR-7846-3p, hsa-miR-7847-3p, hsa-miR-7850-5p, hsa-miR-7977, hsa-miR-8056, hsa-miR-8062,
hsa-miR-8063, hsa-miR-8064, hsa-miR-8065, hsa-miR-8067, hsa-miR-8069, hsa-miR-8075, hsa-miR-8081, hsa-miR-8082, hsa-miR-8085, hsa-miR-8485, hsa-miR-873-3p, hsa-miR-873-5p, hsa-miR-874-5p, hsa-miR-877-3p, hsa-miR-877-5p, hsa-miR-887-5p, hsa-miR-890, hsa-miR-891a-3p, hsa-miR-921, hsa-miR-92a-1-5p, hsa-miR-92a-2-5p, hsa-miR-92a-3p, hsa-miR-92b-3p, hsa-miR-92b-5p, hsa-miR-93-5p,
hsa-miR-937-5p, hsa-miR-938, hsa-miR-939-5p, hsa-miR-940, hsa-miR-95-5p, hsa-miR-9500, hsa-miR-98-5p, hsa-miR-99a-5p

microRNA set: negative regulation of protein ubiquitination (GO:0031397)
